Organism: Homo sapiens
Source: Harmonizome dataset DGIdb Drug Targets 2026
Set type: drug
Association: protein-drug associations by data aggregation and curation
Measurement: association by data aggregation

Genes (11):
PDGFRA, METTL1, CBL, FLT3, IDH2, KIT, PDGFRB, SRC, CSF1R, ALK, IDH1

Set: CRENOLANIB
Link: https://dgidb.org/results?searchType=drug&searchTerms=CRENOLANIB
